Chanarin-Dorfman syndrome
Homo sapiens, Alliance of Genome Resources disease annotations

A lipid storage disease that is characterized by accumulation of triglycerides in the cytoplasm of leukocytes, muscle, liver, fibroblasts, and other tissues.

Identifier: DOID:0050729
Synonyms: ABHD5-RELATED CONDITION; CDS; Chanarin-Dorfman disease; DCS; ichthyosiform erythroderma with leukocyte vacuolation; ichthyotic neutral lipid storage disease
Parent terms: is a autosomal recessive congenital ichthyosis; is a muscular disease; is a lipid storage disease
Evidence codes: IAGP association of genotype and phenotype; IEA electronic annotation

Associated genes (6):
- ABHD4 (abhydrolase domain containing 4, N-acyl phospholipase B): implicated via orthology, IEA based on ICT1 (Sce), abhd-5.2 (Cel), lid-1 (Cel)
- ABHD5 (abhydrolase domain containing 5, lysophosphatidic acid acyltransferase): implicated via orthology, IEA based on Abhd5 (Mmu), ICT1 (Sce), abhd-5.2 (Cel), lid-1 (Cel) | implicated, IAGP
- PNPLA1 (patatin like domain 1, omega-hydroxyceramide transacylase): implicated via orthology, IEA based on atgl-1 (Cel)
- PNPLA2 (patatin like domain 2, triacylglycerol lipase): implicated via orthology, IEA based on atgl-1 (Cel)
- PNPLA3 (patatin like domain 3, 1-acylglycerol-3-phosphate O-acyltransferase): implicated via orthology, IEA based on atgl-1 (Cel)
- PNPLA5 (patatin like domain 5, triacylglycerol lipase): implicated via orthology, IEA based on atgl-1 (Cel)
